Organism: Mus musculus
Source: Gene Ontology annotations
Aspect: biological process
Evidence codes: IMP mutant phenotype

Genes annotated directly (5):
- Mir217 (microRNA 217): involved in, IMP PMID:31367007
- Mir216a (microRNA 216a): involved in, IMP PMID:31367007
- Hnf1b (HNF1 homeobox B): acts upstream of or within, IMP PMID:20040500
- Wnt9b (WNT family member 9B): acts upstream of or within, IMP PMID:16054034
- Mir216b (microRNA 216b): involved in, IMP PMID:31367007

GO term: mesonephric duct formation
The developmental process pertaining to the initial formation of a mesonephric duct. A mesonephric duct is a tube that drains the mesonephros.
Identifier: GO:0072181
Synonyms: Wolffian duct formation
Parent terms: is a mesonephric tubule formation; is a nephric duct formation; is a mesonephric duct morphogenesis
